Organism: Sus scrofa
Source: Gene Ontology annotations
Aspect: biological process
Evidence codes: IEA electronic annotation

Genes annotated directly (1):
- PRICKLE1 (prickle planar cell polarity protein 1): involved in, IEA

GO term: anterior visceral endoderm cell migration
The orderly movement of an anterior visceral endoderm cell from one site to another.
Identifier: GO:1905070
Parent terms: is a cell migration
